Cytosolic asparagine-gtt transfer rnas (TRNA-C-ASN-GTT)
Drosophila melanogaster, FlyBase gene groups

Identifier: FBgg0000421
Parent terms: subgroup of Cytosolic asparagine transfer rnas (TRNA-C-ASN)

Members (10):
- tRNA:Asn-GTT-1-2 (transfer RNA:Asparagine-GTT 1-2)
- tRNA:Asn-GTT-1-9 (transfer RNA:Asparagine-GTT 1-9)
- tRNA:Asn-GTT-1-7 (transfer RNA:Asparagine-GTT 1-7)
- tRNA:Asn-GTT-1-4 (transfer RNA:Asparagine-GTT 1-4)
- tRNA:Asn-GTT-1-6 (transfer RNA:Asparagine-GTT 1-6)
- tRNA:Asn-GTT-1-1 (transfer RNA:Asparagine-GTT 1-1)
- tRNA:Asn-GTT-1-10 (transfer RNA:Asparagine-GTT 1-10)
- tRNA:Asn-GTT-1-5 (transfer RNA:Asparagine-GTT 1-5)
- tRNA:Asn-GTT-1-8 (transfer RNA:Asparagine-GTT 1-8)
- tRNA:Asn-GTT-1-3 (transfer RNA:Asparagine-GTT 1-3)
